Set: BL6534 (TRAF3IP1)
Species: Homo sapiens
Database: Harmonizome dataset NURSA Protein Complexes
Set type: protein complex
Association: protein-protein complex associations by identification of protein in complex recovered using IP-MS
Measurement: protein complex by immuno-precipitation followed by mass spectrometry

Genes (200):
ABCF3, ACTG1, ACTG2, ADK, AHNAK, ARF5, ARHGEF2, ARMC7, ATXN10, BABAM1, BAG3, BRIX1, C1orf198, C4B, CCAR2, CCT2, CCT3, CCT7, CDC42BPA, CDC42BPB, CENPI, CKAP5, CLASP1, CLASP2, CNOT1,
CNOT10, CNOT11, CNOT2, CNOT3, CNOT7, COPA, COPZ1, CTNND1, CUL4A, DAB2, DCD, DDIT4, DDX19A, DDX39A, DDX3Y, DDX46, DIAPH1, DIAPH3, DIDO1, DLAT, DLST, DNAH5, DNM2, DSP, EEF1A1,
EEF1A2, EIF4G1, EIF4G3, ELAVL1, EPRS1, FASN, FBF1, FLYWCH2, FNBP4, GATAD2B, GCN1, GEN1, GPN1, GRIPAP1, GTF2I, GTF3C3, GTF3C4, GTF3C5, H2AC7, HDLBP, HEATR1, HEATR5A, HNRNPK, HNRNPM, HNRNPU,
HSP90AA1, HSP90AB1, HSPA1B, HSPA1L, HSPA2, HSPA5, HSPA6, HSPA8, HSPB1, HUWE1, IFT20, IFT38, IFT54, IFT80, INTS1, IQGAP1, KDM1A, KIF11, KIF23, KIF2C, KIFC1, KPNA1, LMNA, LRP2, MAD1L1,
MAGED2, MAP2K1, MOB1A, MRE11, MSH2, MSH6, MYH11, MYH9, NCAPD2, NCAPG, NDRG1, NELFA, NPM1, NSUN2, NUDT21, NUP153, OGA, ORC6, PATL1, PCBP1, PCBP2, PCBP3, PCDH18, PDHX, PDXDC1,
PFKL, PGAM2, PLA2G4A, PLOD1, PMVK, POLR3E, PPP1CB, PPP1R12A, PPP1R12C, PRDX6, PRKCI, PSMA8, PTBP1, PUM1, PXMP2, RACGAP1, RAD50, RAI14, RANGAP1, RBM39, RFC4, RFX5, RIF1, RIOK1, RNF20,
RPAP1, RPL19, RPLP0, RPS3A, RPS4Y1, RUVBL1, SCRIB, SEPTIN10, SEPTIN2, SEPTIN6, SEPTIN7, SEPTIN8, SEPTIN9, SETD1A, SMC4, SNRNP200, SNX8, SPTAN1, SQSTM1, SRRM2, SYDE1, TANC1, TCOF1, TK1, TLN1,
TMT1A, TNPO1, TRIM28, TRIP13, TTF2, TTK, TUBA1C, TUBA3E, TUBB, TUBB1, TUBB2A, TUBB3, TUBB4B, TUBB6, TUBB7P, UBA52, VIM, VPS52, WASHC1, WASHC5, WDR44, WNK1, YRDC, YWHAE, ZNF598
